decreased mitochondrion localization to cell tip during meiosis
Schizosaccharomyces pombe, PomBase single-locus phenotype annotations

A cell phenotype in which the localization of mitochondria to the cell tip is decreased during one or both meiotic nuclear divisions.

Identifier: FYPO:0006896
Synonyms: decreased mitochondrial localization to cell tip during meiosis; decreased mitochondrion localisation to cell tip during meiosis; decreased mitochondrion localization to cell end during meiosis; decreased mitochondrion localization to cell tip during meiotic nuclear division; reduced mitochondrion localization to cell tip during meiosis
Parent terms: is a abnormal protein localization during meiosis; is a abnormal protein localization to cell tip

Genes whose perturbation gives this phenotype (2):
- dnm1 (dynamin-related GTPase Dnm1): dnm1delta (deletion, microscopy) PMID:30649994
- mmb1 (mitochondrial microtubule binder Mmb1): mmb1delta (deletion, microscopy) PMID:30649994
